Organism: Homo sapiens
Source: DisGeNET, curated associations
Class: Neoplastic Process

Associated genes (19):
- RET (ret proto-oncogene): score 1.00; CGI, CTD, GENOMICS_ENGLAND, UNIPROT; 1 papers
- MAX (MYC associated transcriptional regulator X): score 0.80; CGI, CTD, GENOMICS_ENGLAND, UNIPROT; 4 papers
- SDHB (succinate dehydrogenase complex iron sulfur subunit B): score 0.80; CGI, CTD, GENOMICS_ENGLAND, UNIPROT; 9 papers
- SDHD (succinate dehydrogenase complex subunit D): score 0.80; CGI, CTD, GENOMICS_ENGLAND, UNIPROT; 3 papers
- VHL (von Hippel-Lindau tumor suppressor): score 0.80; CGI, CTD, GENOMICS_ENGLAND, UNIPROT; 5 papers
- TMEM127 (transmembrane protein 127): score 0.80; CTD, GENOMICS_ENGLAND, UNIPROT; 2 papers
- GDNF (glial cell derived neurotrophic factor): score 0.65; CTD, UNIPROT; 1 papers
- KIF1B (kinesin family member 1B): score 0.63; CTD, GENOMICS_ENGLAND; 0 papers
- CHGA (chromogranin A): score 0.40; CTD; 1 papers
- NF1 (neurofibromin 1): score 0.40; CTD; 1 papers
- SDHC (succinate dehydrogenase complex subunit C): score 0.40; CGI; 0 papers
- TH (tyrosine hydroxylase): score 0.40; CTD; 1 papers
- TP53 (tumor protein p53): score 0.40; GENOMICS_ENGLAND; 0 papers
- DBH (dopamine beta-hydroxylase): score 0.34; CTD; 1 papers
- EGLN1 (egl-9 family hypoxia inducible factor 1): score 0.33; GENOMICS_ENGLAND; 1 papers
- COMT (catechol-O-methyltransferase): score 0.31; CTD; 1 papers
- DDC (dopa decarboxylase): score 0.31; CTD; 1 papers
- MAOA (monoamine oxidase A): score 0.31; CTD; 1 papers
- MAOB (monoamine oxidase B): score 0.30; CTD; 1 papers

Disease: Pheochromocytoma
UMLS: C0031511
